Organism: Homo sapiens
Source: miEAA, HMDD precursor

microRNAs (3):
- hsa-let-7a-5p
- hsa-mir-150
- hsa-mir-185

microRNA set: Digeorge Syndrome
